Relations of Homo sapiens IGLV1-40 in curated interaction databases, through Pathway Commons

IGLV1-40 interacts with CFTR (IntAct) [PMID 29924966].